Organism: Homo sapiens
Source: Harmonizome
protein tissue expression evidence scores by manual literature curation

neural arch: MBP
  One of the cartilaginous structures surrounding the embryonic spinal cord, formed by the dorsal growth of the dorsolateral arcualia; it is the primordium of the vertebral arch. (BRENDA Tissue and Enzyme Source Ontology, BTO_0001763)
lung cell line: CAD, SERPINF1, SFRP1
hemn cell: CCDC89, RRM2, SLC17A9
  Primary human epidermal melanocytes isolated from neonatal foreskin. (BRENDA Tissue and Enzyme Source Ontology, BTO_0004002)
lymphoblastoma cell: BTG1, EIF3A, EXOSC9, IFNAR2, MAZ
  A cell of any of several diseases of lymph nodes marked by the formation of tumorous masses composed of mature or immature lymphocytes. (BRENDA Tissue and Enzyme Source Ontology, BTO_0000774)
plant vessel: MYLK3, NOS2, OBSCN, SLC16A12
  One of the tubular conductive vessels in the xylem of vascular plants. (BRENDA Tissue and Enzyme Source Ontology, BTO_0000902)
amniotic fluid: DLK1, IGFBP1, PAEP, PTGDS, SFTPD
  Fluid within the amniotic cavity produced by the amnion during the early embryonic period, and later by the lungs and kidneys; at first crystal clear, it later becomes cloudy. It protects the embryo and fetus from injury. The amount at term normally varies from 500 to 1500 mL. (BRENDA Tissue and Enzyme Source Ontology, BTO_0000068)
granulosa cell: EEF1B2
  One of the estrogen-secreting cells of the epithelial lining of a graafian follicle or its follicular precursor. (BRENDA Tissue and Enzyme Source Ontology, BTO_0000542)
brain endothelium cell line: CERCAM
muscle fibre: CHRNE, CHRNG
  An elongated contractile cell that forms the muscles of the body. (BRENDA Tissue and Enzyme Source Ontology, BTO_0000888)
vascular bundle: MYLK3, NOS2, OBSCN, SLC16A12
  A strand of primary conductive plant tissue consisting essentially of xylem and phloem. (BRENDA Tissue and Enzyme Source Ontology, BTO_0001429)
small intestine mucosa: ACSL5, ATP2B1, MEP1B, MGAM
tear gland: APOD, LACRT, LCN1, OPRPN, PRR4, SCGB2A1
  An acinous gland that is about the size and shape of an almond, secretes tears, and is situated laterally and superiorly to the bulb of the eye in a shallow depression on the inner surface of the frontal bone. (BRENDA Tissue and Enzyme Source Ontology, BTO_0000044)
peritoneal cavity: ID4, IGKC
  The potential space of capillary thinness between the parietal and the visceral peritoneum, which is normally empty except for a thin serous fluid that keeps the surfaces moist. (BRENDA Tissue and Enzyme Source Ontology, BTO_0001782)
pons: CHRNB3
  A broad mass of chiefly transverse nerve fibers conspicuous on the ventral surface of the brain of man and lower mammals at the anterior end of the medulla oblongata. (BRENDA Tissue and Enzyme Source Ontology, BTO_0001101)
alveolar macrophage: CTSS, FCAR, MMP12, VMO1
  Macrophage found in lung and that can be obtained by lung lavage, responsible for clearance of inhaled particles and lung surfactant. Metabolism slightly different from peritoneal macrophages (more oxidative metabolism), often have multivesicular bodies that may represent residual undigested lung surfactant. (BRENDA Tissue and Enzyme Source Ontology, BTO_0000802)
pericyte: KLF6
  One of the peculiar elongated cells with the power of contraction, found wrapped about the outside of precapillary arterioles, postcapillary venules, and capillaries. (BRENDA Tissue and Enzyme Source Ontology, BTO_0002441)
sputum: PI3
  Matter ejected from the lungs, bronchi, and trachea, through the mouth. (BRENDA Tissue and Enzyme Source Ontology, BTO_0001297)
sweat gland: EDA
  A simple tubular gland of the skin that secretes perspiration, is widely distributed in nearly all parts of the human skin, and consists typically of an epithelial tube extending spirally from a minute pore on the surface of the skin into the dermis or subcutaneous tissues where it ends in a convoluted tuft. (BRENDA Tissue and Enzyme Source Ontology, BTO_0001331)
mature ovarian follicle: EEF1B2
  A liquid-filled cavity in a mammalian ovary containing a mature egg before ovulation. (BRENDA Tissue and Enzyme Source Ontology, BTO_0000389)
spiral organ: SLC26A5
  The organ, resting on the basilar membrane in the cochlear duct, that contains the special sensory receptors for hearing; it consists of neuroepithelial hair cells and several types of supporting cells, including the inner and outer pillar cells, inner and outer phalangeal cells, border cells, and Hensen's cells. (BRENDA Tissue and Enzyme Source Ontology, BTO_0001691)
occipital lobe: NTM, OPCML
  This lobe is located at the back of the head and is involved in vision and reading. (BRENDA Tissue and Enzyme Source Ontology, BTO_0000293)
tracheal epithelium: DEFB103A, DEFB103B, PLEKHB1
vestibular labyrinth: COCH, GSDME, KCTD12, OTOR, SLC26A5
  The part of the membranous labyrinth that includes the utricle and saccule lodged within the vestibule and the semicircular ducts lodged eccentrically in the corresponding canals. (BRENDA Tissue and Enzyme Source Ontology, BTO_0001856)
portio vaginalis cervicis: SLC39A2
  Vaginal portion of cervix: the part of the cervix uteri that protrudes into the vagina and is lined with stratified squamous epithelium. (BRENDA Tissue and Enzyme Source Ontology, BTO_0001850)
corneal cell line: SH3BP4
oviduct: OVGP1
  Either of a pair of slender ducts through which ova pass from the ovaries to the uterus in the female reproductive system of humans and higher mammals. (BRENDA Tissue and Enzyme Source Ontology, BTO_0000980)
ewing's family tumor cell: ETAA1, MCL1, SLC44A1, USP6
  The Ewing's family of tumors includes Ewing's tumor of bone, extraosseus Ewing's sarcoma, primitive neuroectodermal tumors, and Askin's tumor. All of these tumors are derived from the same primordial stem cell, the primitive nerve cell. (BRENDA Tissue and Enzyme Source Ontology, BTO_0004255)
jejunal mucosa: SCN5A
retinal cone: OPN1LW, OPN1MW, OPN1MW2, OPN1SW
  The other light-sensitive cell type of the retina, that, unlike retinal rods, is differentially sensitive to particular wavelengths of light, and is important for colour vision. There are three types of cones, each type sensitive to red, green or blue. Present in large numbers in the fovea. (BRENDA Tissue and Enzyme Source Ontology, BTO_0001036)
helf cell: SFRP1
  Human embryonic lung fibroblast cell line. (BRENDA Tissue and Enzyme Source Ontology, BTO_0003034)

Collection: TISSUES Curated Tissue Protein Expression Evidence Scores
